microRNA set: GO0045070 positive regulation of viral genome replication
Species: Homo sapiens
Database: miEAA, miRWalk GO mature

microRNAs (28):
hsa-miR-652-3p, hsa-miR-342-3p, hsa-miR-708-5p, hsa-miR-93-5p, hsa-miR-375-3p, hsa-miR-146a-5p, hsa-miR-455-3p, hsa-miR-21-5p, hsa-miR-615-3p, hsa-miR-1-3p, hsa-miR-877-3p, hsa-miR-26b-5p, hsa-miR-22-3p, hsa-miR-1226-3p, hsa-miR-16-5p, hsa-miR-339-5p, hsa-miR-98-5p, hsa-miR-484, hsa-miR-320a-3p, hsa-miR-125a-5p, hsa-miR-7-5p, hsa-miR-155-5p, hsa-miR-181a-5p, hsa-miR-193b-3p, hsa-miR-331-3p,
hsa-miR-186-5p, hsa-miR-99a-5p, hsa-miR-324-3p
